Organism: Homo sapiens
Source: MSigDB 2026.2.Hs, GO biological process

Members (175):
ABHD2, ACTL6B, ACTN3, ACVRL1, ADAM7, ADAMTS12, ADAMTS7, ADGRB3, AGRN, ANG, ANKS1A, APP, ATP6AP2, AXL, B4GALT5, B4GALT6, BAIAP3, BAP1, BCL11A, BMP2, BNC1, BSPH1, C1QA, C3, CABYR,
CATSPER1, CATSPER2, CATSPER3, CATSPER4, CATSPERB, CATSPERD, CATSPERE, CATSPERG, CATSPERH, CATSPERQ, CATSPERT, CATSPERZ, CCDC154, CCL19, CCL21, CCNB1, CCR6, CDH3, CEND1, CFTR, CLEC7A, CLN5, CNGB1, CNTN2, CNTNAP2,
CTNNB1, CX3CL1, CX3CR1, DAG1, DDIT3, DEFB1, DLG2, EBP, EDN1, EDNRA, EDNRB, EFCAB9, ELSPBP1, EPHA8, EREG, FARP2, FERMT1, FGFR3, G6PD, GAL, GH1, GREM1, HEATR3, HES5, HID1,
IGF1, IL21, IQCF1, KCNB1, KCNIP2, KDM1A, KIF14, LEP, LGI4, LHX6, LRRC7, LRRK2, LSM14B, LTF, LYL1, MAP3K13, MBTPS2, MOS, MTCH1, MYOC, NDRG4, NEMP1, NKX6-1, NPPC, NPR2,
NRCAM, NSUN2, OOSP2, P2RX5, PABPC1L, PABPC4L, PAEP, PAX2, PCSK4, PDE3A, PHOSPHO1, PICK1, PLD6, PLEK2, PLXNB1, PPARG, PRKACA, PTH, PTPRN, RAB24, RECK, RFLNA, RFLNB, RFX3, RHOA,
RND1, ROPN1, ROPN1B, ROPN1L, RXFP2, RXRA, RYR1, S1PR1, SCARF1, SCLT1, SEMA4D, SEMG1, SEMG2, SIRT2, SIX3, SLC24A4, SLC26A3, SLC26A6, SLFN14, SMIM45, SNX19, SPINK5, SPTBN4, SRRM4, TCP11,
TCP11X1, TCP11X2, TDRD1, TDRD5, TDRD6, TDRD7, TDRKH, TGFB2, TMEM79, TMPRSS12, TRIM58, TUBB8, TUT4, TUT7, VEGFA, WASHC5, WEE2, WNT5A, XYLT1, YTHDF2, ZAR1, ZAR1L, ZBTB16, ZBTB7A, ZMYND12

Gene list: GOBP_ANATOMICAL_STRUCTURE_MATURATION
anatomical structure maturation
Exact source: GO:0071695
